Organism: Homo sapiens
Source: Harmonizome dataset COMPARTMENTS Text-mining Protein Localization Evidence Scores 2025
Set type: cellular component
Association: protein-cellular component associations from automated text-mining of biomedical literature
Measurement: association by text-mining

Genes (1000):
BDNF, SYP, GRIN2B, GRIA1, SYN1, APP, PVALB, GRIN2A, SLC17A7, TAC1, NTRK2, GRIA2, SLC17A6, NGF, ACHE, SLC32A1, NRXN1, CREB1, FMR1, SLC6A3, GPHN, SYN2, SNAP25, GAD1, SV2A,
SYT1, SNCA, TH, SYN3, SST, AGRN, FOS, SLC1A2, SHANK3, RBFOX3, GRM5, NPY, GFAP, IL1B, NLGN1, MAPT, SLC18A2, NRXN2, AKT1, GAD2, TRPV1, IL6, VAMP2, CAMK2A, HOMER1,
CALB1, TNF, CALM3, NLGN3, NLGN2, APOE, PXDNL, AIF1, DRD2, CALML4, CALML3, CALML6, CALML5, INS, MTOR, NLGN4X, OXT, SLC1A3, BCHE, SLC18A3, CD4, BACE1, CRH, POMC, GAPDH,
PSEN1, SHANK2, LGALS4, MECP2, PRKACB, GRM1, PRKACG, GRIA4, CALB2, CD8A, CDK5, TARDBP, IFNG, SLC12A5, GAP43, PIK3CA, MAOA, PIK3CG, IGF1, RELN, RAPSN, PIK3CB, NTF3, SOD1, UNC13B,
GRM2, MAOB, GSK3B, HTR1A, CACNA1A, RIC8B, PDYN, TGFB1, SRC, SLC6A1, IL10, SLC17A8, HCRT, CASP3, STX1A, NTRK1, TREM2, SLC6A4, STXBP1, CTBP2, ARC, DISC1, SHANK1, DLG1, GRIA3,
TRPA1, CX3CR1, CACNA1B, COMT, FYN, NLGN4Y, DRD1, IL2, KCNA3, NES, HTR2A, RIMS1, CFL2, GRIN2C, RAB3A, MAPK3, RHOA, CDC42, S100B, PICK1, GRIN2D, CTNNB1, OPRM1, SYT2, FXR2,
EGF, NCAM1, DNAH8, NTF4, THY1, CACNG2, MYH14, DLGAP1, PPP1R1B, FXR1, GRIK1, CNTNAP2, DCX, TP53, GRM3, CCL2, JUN, DOK7, SLC30A3, FUS, NGFR, BIN1, PRG2, SLC6A5, SYNJ1,
IL1A, IL4, ESR1, SLC6A2, CACNA1D, SLC1A1, NRG1, DBN1, UNC13A, BCL2, CX3CL1, GRM7, EGFR, GLUL, PSEN2, CRHR1, DBH, CACNA1C, NEFL, CNTF, ICAM1, PTEN, TLR4, ZNF395, PTPRC,
EGR1, GRIN3A, UCHL1, LEP, NTRK3, SCN1A, HTR1B, PAX6, SHH, SERPINB4, GRM4, FN1, SLC12A2, TJP1, MYC, KALRN, ADORA2A, LIMK1, KNG1, P2RX3, NPAS4, CD28, SEMA3A, GRM6, LRRK2,
STAT3, DAGLA, MGLL, CD68, GJD2, PRKN, KCNA1, KIF1A, GRIK5, DDC, ERC1, NTS, CAMK2B, OLIG2, ITGAM, MMP9, GHRL, COLQ, NEUROG2, AGRP, SCN8A, SCN2A, CAMK4, PINK1, NEUROD1,
ERBB4, LGALS12, SOX2, MAP1B, GCG, EPHA4, EPHA1, UTRN, KCNJ10, NRXN3, DNM1, NFKB1, NRGN, AMPH, EARS2, SERPINB3, PTGS2, PIK3C3, ADCYAP1, ITPR1, UBE3A, ADRB2, DMD, TRPM8, P2RX2,
CPLX1, ARHGEF9, DLGAP3, SV2B, HTR2C, OTOF, CYCS, LCK, RABIF, GRM8, PRKCA, PRKCG, PARK7, CBLN1, SLC6A11, GSR, KCNA2, LRTOMT, CDH2, DAG1, KCNC1, SCN10A, ASCL1, ADAM10, TBR1,
VAMP1, SIRT1, WAS, CXCR4, NRCAM, P2RY12, FGF8, NEFH, CD44, EFNB3, ESR2, OPN4, SYT4, SPARCL1, CACNA1F, SLC6A13, DRD4, HTR3A, GNAQ, RYR1, PLAT, ITIH4, EFNB1, DPYSL2, CD19,
CD274, ZAP70, SMN1, FOXP2, EPHB2, EFNB2, LAMP1, CD86, ANK3, SYNGAP1, KARS1, PCDH11X, KCND2, GABRA1, SCN9A, CADM1, SV2C, CCR5, SLC1A6, CAMK2G, SLCO6A1, CTLA4, CAV2, SMN2, PPARGC1A,
SYT7, HSPA4, OXTR, CXCL8, EMX1, FGF7, NR3C1, FGF22, RAB11A, GABRB3, ENO2, IDE, CSF1R, RAB5A, CLU, HDAC9, FGF17, PTPRS, EPRS1, FGF10, NPTX2, YWHAQ, FCGR3B, ITPR3, IL18,
PLEK, PLEK2, FGF9, MEGF10, LOX, ERBB2, CD80, ACE2, INSR, FGF20, PPFIA3, KCNQ2, GJA1, CDKL5, SH3GL2, FGF4, C3, ISL1, ACE, STX1B, FGF3, CACNA1E, FGF18, GZMB, CSF2,
ERVW-1, NTN1, GNRH1, BCAN, FGF13, ARRB2, FGF5, CXCL12, FGF6, SNAP91, KCNMA1, FGF16, CHRNA1, CHRNE, L1CAM, TUBB3, PPFIA1, PPARG, CYFIP1, SDF4, CTTN, GABRA2, ATM, RYR2, HCLS1,
MMEL1, TBL1X, RPS6KB1, CAV1, HIF1A, CCL5, TAMALIN, GPKOW, KCNB1, RPH3A, NFASC, GABBR2, TYROBP, CCL3, LOC124905743, CD247, ANK1, TRPV4, GRIK4, MYO5A, IL13, NR4A2, EFNA5, GPX3, PRKG1,
BAX, HMOX1, FOXG1, ANK2, NF1, GNAO1, EFNA3, SYNJ2, CACNA1H, CA4, TMEM119, LRRTM2, ARHGAP32, TLR2, SYNPO, C4A, GPX7, KCNJ2, GPX2, CPLX2, MYO7A, GPX6, GPX8, HSP90AA1, GPX5,
PTPN5, TPH1, KLRK1, PENK, DNTT, FOXP3, H3-4, LGI1, H3-5, H3-7, SYNPR, VSX2, SNCG, CD40, ADORA1, APLP2, DRD3, GABRA5, EIF4E, CRHR2, GABRG2, DNM1L, CD47, IL15, LRP8,
MAG, MOG, ARRB1, GRIN3B, TSC2, TFRC, ALDH1L1, HSP90AB1, SNCB, KCNJ6, HOMER3, CPEB1, CD34, TPH2, PMCH, MPP2, RTN4R, CEP70, C1QA, DLGAP2, CHRM1, ASIC2, MAPK1, SNAP23, SIGMAR1,
POU3F2, MFN2, CACNA1G, SLC1A7, IFNA1, PECAM1, CASP1, MERTK, HSPA8, GRIK3, CCR2, CHRNA4, PFN1, CASK, RCVRN, FOSB, ATP4A, GLB1, APLP1, CHD8, RTN4, ATP12A, CD33, PANX1, NAPEPLD,
LRRTM1, AKAP5, SCN11A, DYRK1A, PTK2B, KCNA4, DICER1, EZR, VAV1, CD200, GJB6, PNOC, PRSS12, TSPO, PCLO, NRP1, HDAC2, PRL, PICALM, CD69, BSN, CNTN2, SORL1, TRH, CKM,
PIEZO2, ELAVL3, CKB, PLCG1, SLC5A7, CARTPT, VASP, CSF1, THBS1, NPTX1, PLP1, GRB2, FASLG, EDN1, IDO1, OTX2, EEF2, PDGFRA, NFE2L2, CTRL, ARR3, ITGAX, FNBP1L, KIT, TRIM32,
CKMT1B, SOX10, HSPG2, GRN, SATB2, RIMS2, WNT7A, CTNND2, FURIN, PTPN11, SRR, TAC3, GABRB2, LRRC7, BECN1, RGS4, BCL2L1, VPS35, CKMT2, MC4R, MYOD1, MYOG, CREBBP, EFNA2, POU4F1,
SLC2A1, KCNQ3, HTR2B, RAPGEF4, TIAM1, MAPK8, SEMA3F, GLP1R, ITSN1, CAV3, GABBR1, PLXNA4, MSN, P2RX4, LRRTM4, HDAC4, RBFOX1, TNFRSF9, WASL, HTR1D, SIRPA, IFNB1, PDE4A, DNMT1, GABRD,
EFNA1, PRRT2, LAG3, ATOH1, CCL4, UCMA, STAT1, BAIAP2, SH3GL3, NEFM, MYT1L, IL1RAPL1, CNTNAP1, SNAPIN, NANOS3, MEF2C, ASIC3, IL33, PDCD1, RDX, ELFN1, HDAC6, GPR55, SORT1, GOLPH3,
SLC2A4, VGF, JAK2, GPER1, IL5, B2M, CHRNG, ACAN, BMAL1, ABCA7, MAGI2, CXCL1, EOMES, PIK3C2A, PER2, NRTN, KLF4, LCP2, HRH3, SEPTIN5, LRRC4B, VCAM1, HDAC1, ABHD6, EFNA4,
SQSTM1, KDR, POTEF, DLX2, SCN4A, P2RX1, MARCKS, NECTIN1, ADCY1, POU5F1, WASF1, PAX7, IGF1R, GPT, TPM3, REST, PTPRZ1, STIM1, KISS1, SYK, IAPP, LHX6, CACNA1S, IGF2, RAB8A,
CD276, GABRA3, GUK1, APBA1, SCN3A, PDE6B, ELAVL4, VDAC1, NTNG2, CD36, CRX, HAVCR2, RAPGEF3, EGR2, VIPR2, CD40LG, PTPRD, SLC18A1, LRRC4C, CUX1, ERV3-1, CD2, STMN2, OMG, ANXA5,
SH3GL1, UNC13C, ERVFRD-1, TNFRSF1A, CACNG8, SCARB2, GFRA1, C3AR1, CTSD, SCARB1, NKX2-1, NGEF, ADAM22, CHRND, ITK, ADRA2A, CTSS, VCP, ROBO2, ATXN1, NR3C2, DNM2, TLN1, DNAJC6, ARF6,
EGFLAM, KLC1, NEUROG1, GABRA4, MRC1, TTR, NPTXR, ITGB2, TLN2, VIM, STXBP5, NTSR1, SOX9, FABP7, CLDN5, NR4A1, LCN2, DRD5, BCR, BMP4, IRS1, ENTHD1, CTSB, TRPM1, DTNBP1,
SYNGR3, TRPV2, EIF2AK3, GPC4, NEGR1, NEUROD2, TRPC3, MAPRE3, ICAM5, GIT1, MYD88, BMP2, TACR3, GABRB1, CYP19A1, WNT5A, NLRP3, TRPV3, MAF, PYY, SYT12, NCS1, HPRT1, ATG7, H2BC21,
MAPK8IP3, ENTPD1, EPHB1, CHRNB2, HTR7, PLCB1, SLITRK3, OPHN1, CCR7, LHB, DNMT3A, ADAM17, CCND1, OCLN, PCP4, CALR, FOXO3, STX3, DTNA, SELL, ITGAL, WNT3A, NSF, CPEB3, SLITRK1,
CASP9, CBLN2, SYT3, MSTN, FGFR1, GJB2, NOTCH1, CANX, RAB27A, NT5E, FKBP5, FEZF2, SNPH, IGDCC3, ROBO1, PTN, ITPR2, CTRB1, VAMP3, MAP2K1, NPY2R, VWF, ATP13A2, LIF, CTRB2,
RET, ATXN2, CSF3, CEL, SLC6A12, MMP2, GSK3A, PITX3, NRN1, PFN4, SEMA5A, CD38, HSPA5, PFN3, NOG, AGER, ULK1, ZNF804A, OLIG1, SOX1, PCNA, CD63, CD209, NCSTN, MRGPRD,
LRRC4, MMP3, IDO2, TLR3, GBA1, CDH23, HMGB1, CALCA, EEA1, CUX2, ADGRL3, DIABLO, ALDH7A1, CDH8, NETO1, FOXP1, CYBB, FOXO1, VAMP7, VAPB, CNTN4, DKK1, DLX5, KIRREL2, PLG,
CD226, MAPK14, LMX1A, SPAST, CTNNA2, PPARA, ATG5, SLC2A3, FIS1, CHRNB1, KIRREL3, SOCS3, WNT1, CLEC7A, POU3F1, DHX34, TBP, KCNC3, OMP, GLRA1, PSENEN, HCRTR1, HLA-A, SLIT3, DVL1,
IL1R1, TRPC6, IL7, VLDLR, SHC1, DCTN1, TRPC1, LINGO1, FLNA, BRAF, ABCA1, NCAN, MYO5B, PCDH10, SLITRK5, TMTC1, EEF2K, KIF5A, PSMD5, GABARAP, AGFG1, PLCB2, CACNA2D1, CASP8, GOLGA2,
EPB41L1, ADRB1, CAMKK2, CNTN1, NANOG, KCNK2, CDH9, C4B, NCR3, LRPAP1, DOC2A, VCL, STX4, SCRIB, LIN7A, EPB41, SCG2, PCDH15, CD27, CXCR3, MFN1, NBEA, COPS3, DAGLB, DLX1

Gene list: Synapse
The junction between a nerve fiber of one neuron and another neuron or muscle fiber or glial cell; the site of interneuronal communication. As the nerve fiber approaches the synapse it enlarges into a specialized structure, the presynaptic nerve ending, which contains mitochondria and synaptic vesicles. At the tip of the nerve ending is the presynaptic membrane; facing it, and separated from it by a minute cleft (the synaptic cleft) is a specialized area of membrane on the receiving cell, known as the postsynaptic membrane. In response to the arrival of nerve impulses, the presynaptic nerve ending secretes molecules of neurotransmitters into the synaptic cleft. These diffuse across the cleft and transmit the signal to the postsynaptic membrane. (Gene Ontology, GO_0045202)
Link: http://amigo.geneontology.org/amigo/term/GO:0045202
